# ZNF70 (zinc finger protein 70)

Organism: Homo sapiens
Source: ChEA3 tissue library, circulatory
Content: genes co-expressed with the factor in samples of this tissue

Co-expressed genes (300):
ZNF490, ZNF570, ZNF8, ZNF674, ZNF713, PAPOLG, ZNF383, ARIH1, FBXL20, TNRC6B, SAG, CATSPERG, ZNF382, KIR3DX1, HYKK, RP5-1000K24.2, XPNPEP3, ZKSCAN3, ZNF556, GYG2P1, CROCCP3, SLC14A2, ZNF527, FAM227A, NUGGC,
ZNF652, SCIN, ZNF891, ZNF568, ZNF665, FAM221A, SUZ12P1, PGBD4, SACK1F, RPS6KA5, LRRC74B, SEC14L6, DNAH7, NPFFR1, RC3H1, MCF2L2, CHRNA7, AC156455.2, PIAS2, ZNF566, C8orf44, ZNF493, LCN15, UGT1A1, ZNF611,
ZNF766, TRAPPC2, EXOSC6, ZNF660, ZNF43, RP11-454F8.2, TPTE2P2, RP11-307A17.2, CAPS, GDAP2, UBE2Q2P2, TYW5, SLC27A5, TCEANC, CA5B, STXBP4, HINFP, ZC3H12D, NANOG, TRMT10B, CTC-281F24.3, GPALPP1, RP11-15J10.8, PCDHB11, ZNF555,
FRRS1L, ZNF7, THAP5, NT5DC3, RP11-169L17.3, CFAP92, AKAP5, UPB1, RO60, ZNF234, ZNF273, PRDM7, RP11-111M22.2, TRIM13, TSPAN19, EML6, CDC20B, GPR83, AP003068.18, PGGT1B, NCMAP, LILRA2, AMD1P4, ZNF765, ZNF850,
FBXO48, RREB1, DNAL1, CYP4F8, ZNF557, RP11-229P13.2, PROM2, TOGARAM2, GRAMD4P3, CATSPER2, C2orf81, FUT2, MYCBPAP, MSL2, C15orf40, RFTN2, TRIM73, PCDHA10, TTC39B, SCAND2P, CHRM5, NAPG, AP4S1, NIBAN3, MEIOC,
ZNF785, SFXN2, MDM4, ZNF793, CA5A, INO80D, TVP23A, TMEM236, FOXP2, WDR31, C12orf76, ZNF587, UBE2Q2P1, KLHL33, C5AR2, ETFBKMT, ZNF101, HLA-DQA1, PTCHD1, AC008132.13, ZNF844, RSBN1, KANSL1L, KCNA7, AMY2B,
RFFL, METTL21A, KIF6, TCF23, CAMK1D, ZNF546, MRPL42, ZNF37BP, SMAD4, MYO15A, C3orf70, CLN8, FOXP1, ZNF345, LRIG2, HYCC2, DNAJB7, CCR4, GPLD1, ZNF250, PCBD2, SYCP3, NCOA1, LGSN, ZNF225,
ZNF440, PTBP2, ZNF774, FFAR4, AGO3, ZNF791, PLXDC1, ZNF430, ZNF224, TFAP4, SPN, MGAT4C, MAP3K13, ABRAXAS1, SLC30A4, GABPB2, ZFP14, SSTR2, RHD, ZNF626, FAM106A, ZNF506, LCOR, HSPBAP1, STAG3L3,
GCNT3, CCDC30, IPO5P1, BBIP1, FADS6, ZNF835, CCDC7, ZNF431, PDE6A, WDR17, SYT16, TMEM213, RP11-74M13.4, ADGRD2, WHAMMP3, UNC13C, GPR85, LRRC19, SEC14L5, DISP2, CYP3A5, C4orf36, ZNF788P, KIAA0825, CACNA1A,
ZNF347, PLEKHA5, ZBTB20, ZNF829, ALG11, LRRC34, RUFY2, RSKR, TMEM266, MMS22L, ZNF264, LRRC57, SEPTIN14, INPP5B, TULP4, ZNF780B, ZNF200, RP11-586D19.1, SRGAP3, GADL1, ETNK1, RP11-648O15.1, CFAP221, ZNF451, ATRX,
ADCY2, FBXO27, MTO1, DCDC1, XIAP, SPIB, ZBTB25, ZNF426, DBP, ZNF483, CARF, ZC3H12B, AC016712.1, GREB1, SLC24A4, SH2D3A, DCAF16, DPY19L1P1, EPM2AIP1, DUSP19, UQCRHL, RP11-124D2.7, HACE1, SMYD4, KLHL28,
CYB5R5, GANC, TSC22D2, ARID2, COL10A1, MAPKAPK5, PTAFR, TMEM116, GRM6, WFDC1, GTF2IRD2, CTB-134H23.3, MYO18A, ZNF875, TRMT9B, TCEANC2, ZNF419, ZNF562, KRABD5, CDKL5, ZC3H6, C3orf62, YWHAQP5, PLEKHA3, ZNF519
